microRNA set: GO2000484 positive regulation of interleukin 8 secretion
Species: Homo sapiens
Database: miEAA, miRWalk GO mature

microRNAs (9):
- hsa-miR-21-5p
- hsa-miR-92a-3p
- hsa-miR-1-3p
- hsa-miR-877-3p
- hsa-miR-186-5p
- hsa-miR-16-5p
- hsa-miR-30a-5p
- hsa-let-7a-5p
- hsa-miR-155-5p
